# adrenergic receptor binding

Organism: Bos taurus
Source: Gene Ontology annotations
Aspect: molecular function
Evidence codes: ISS sequence or structural similarity

Binding to an adrenergic receptor.

Genes annotated directly (1):
- C1QBP (complement C1q binding protein): enables, ISS

Further genes annotated to more specific terms (10):
- ADRB1 (adrenoceptor beta 1)
- NHERF1 (NHERF family PDZ scaffold protein 1)
- ARRDC3 (arrestin domain containing 3)
- AKAP5 (A-kinase anchoring protein 5)
- RAPGEF2 (Rap guanine nucleotide exchange factor 2)
- MAGI2 (membrane associated guanylate kinase, WW and PDZ domain containing 2)
- NEDD4 (NEDD4 E3 ubiquitin protein ligase)
- GRK2 (G protein-coupled receptor kinase 2)
- APLP1 (amyloid beta precursor like protein 1)
- ADRA2A (adrenoceptor alpha 2A)

Identifier: GO:0031690
Parent terms: is a G protein-coupled receptor binding
Child terms with annotated genes: alpha-2A adrenergic receptor binding (3); alpha-2B adrenergic receptor binding (1); alpha-2C adrenergic receptor binding (2); beta-1 adrenergic receptor binding (2); beta-2 adrenergic receptor binding (3); beta-3 adrenergic receptor binding (1)
